Organism: Homo sapiens
Source: Harmonizome dataset Pathway Commons Protein-Protein Interactions
Set type: interacting protein
Association: protein-protein associations from low-throughput or high-throughput protein-protein interaction data
Measurement: association by data aggregation

Genes (581):
AARS1, ABAT, ABCE1, ABCF1, ACAA1, ACAD9, ACAT1, ACLY, ACO2, ACSM3, ACTB, ACTC1, ACTN1, ACTN4, ACTR2, ACTR3, ADSL, AFDN, AGFG1, AHNAK, AIMP2, AK2, ALDH18A1, ALDH7A1, ALDH9A1,
ALDOA, ALDOC, ALYREF, AMBRA1, ANKFY1, ANKHD1, ANP32A, ANP32B, ANXA1, ANXA2, AP2A1, AP2B1, AP2M1, AP2S1, AP3D1, APEX1, APOE, APRT, ARCN1, ARF1, ARF5, ARG1, ARHGAP1, ARL2, ARPC3,
ARPC4, ATG13, ATIC, ATP2A2, ATP5F1A, ATP5F1B, ATP5F1C, ATP5PO, ATXN1, BLVRB, BOLA2, BYSL, BZW1, CACYBP, CAD, CAND1, CAPN2, CAPNS1, CAPRIN1, CAPZA1, CAPZB, CBR1, CCAR1, CCT2, CCT5,
CCT7, CDC73, CDK2, CDK5, CFL1, CHD4, CLIC1, CLTC, CLTCL1, CNBP, CNDP2, CNOT1, COASY, COPA, COPG1, COPS5, CORO1C, CPSF7, CRKL, CS, CSE1L, CSNK1A1, CTSD, CTSH, CTTN,
CUL3, CYCS, DAGLB, DBN1, DCAF1, DCAF11, DCAF17, DCAF5, DCPH1, DCPS, DCUN1D1, DDA1, DDB1, DDB2, DDX18, DDX3X, DDX42, DDX6, DHX15, DHX16, DHX29, DHX30, DHX9, DIMT1, DNM1L,
DNMT1, DSC1, DSP, DTD1, DYNC1H1, ECHS1, ECPAS, EDC4, EEF1A1, EEF1A2, EEF1E1, EEF1G, EEF2, EIF3B, EIF3C, EIF4A1, EIF4A3, EIF4G3, EIF4H, EMD, ENO1, EPN1, EPRS1, EPS15, EPS15L1,
ERLIN1, ESD, ESYT1, ETFA, EZR, FARSB, FASN, FERMT2, FERMT3, FIS1, FKBP1A, FKBP4, FLNA, FLNB, FLNC, FLOT1, FOXO3, FSCN1, G6PD, GALK1, GANAB, GAPDH, GARS1, GART, GCN1,
GLRX3, GMPS, GNAI3, GNB1L, GOLGA7, GOT1, GP1BB, GPI, GSN, GSS, GSTP1, GTF3C4, H1-10, H1-5, H4C6, HADHA, HADHB, HBZ, HDHD5, HEATR1, HEBP2, HIP1, HK1, HK2, HMGA1,
HMGB1, HMGB2, HNRNPA2B1, HNRNPDL, HNRNPF, HNRNPK, HP1BP3, HSP90AA1, HSP90AB1, HSP90B1, HSPA1B, HSPA5, HSPA8, HSPA9, HSPB1, HSPD1, HSPE1, HSPH1, HUWE1, HYOU1, IARS1, IDH1, IDH2, IDH3A, IGF2R,
IKBKE, ILF2, ILF3, IMMT, INPP4B, IPO5, IPO7, IQGAP1, ISOC1, ITGA4, ITGA5, ITGB1, ITSN2, JUP, KIDINS220, KPNA2, KPNB1, KRT1, KRT10, KRT18, KRT19, KRT2, KRT77, KRT8, KRT9,
KYNU, LAP3, LARP1, LARS1, LDHA, LDHB, LGALS1, LMNB1, LONP1, LRPPRC, LTA4H, LYPLA1, LYPLA2, MACF1, MACROD1, MAP4, MAPK1, MAPRE1, MARK2, MCM2, MCM3, MCM4, MCM5, MCM6, MDH2,
MDN1, MED14, MIF, MOGS, MRPL43, MRPS23, MRTO4, MSN, MTHFD1, MTREX, MYBBP1A, MYH10, MYH2, MYH4, MYH9, MYL4, MYL6, MYO18A, MYO1E, NAA15, NAA38, NACA, NAMPT, NANS, NAPA,
NAT10, NDUFS1, NDUFS3, NHERF1, NIF3L1, NME1, NME2, NONO, NOP56, NPEPPS, NPM1, NRBF2, NSDHL, NUCLEOLIN, NUDC, NUMA1, NUP155, NUP188, NUP205, NUP210, OGFOD1, OLA1, OPA1, OTUB1, OXSR1,
P4HB, PA2G4, PABPC1, PAFAH1B1, PAFAH1B3, PAICS, PAPSS1, PCBP1, PCK2, PCM1, PDCD10, PDCD6, PDHA1, PDIA3, PDIA4, PES1, PFDN2, PFKL, PFKP, PFN1, PGAM5, PGK1, PGM2, PHB1, PHF5A,
PHGDH, PI4KA, PICALM, PKLR, PKM, PLCB3, PLEC, PLPBP, PMVK, PNP, PPID, PPIH, PPP1CA, PPP1CB, PPP1CC, PPP2R1A, PPP2R2D, PPT1, PRDX1, PRDX2, PRDX3, PRDX6, PRKAA1, PRKAG2, PRKAR2A,
PRKDC, PRMT1, PRMT5, PRPF8, PRXL2A, PSMA3, PSMA4, PSMA5, PSMA6, PSMA7, PSMB2, PSMB6, PSMC1, PSMC5, PSMC6, PSMD11, PSMD12, PSMD13, PSMD2, PSMD3, PSMD6, PSMD9, PTGES3, PTMA, PTPN11,
PUS1, PYGB, QARS, RAB10, RAB1A, RAB35, RAB5C, RAB7A, RAC1, RACK1, RALY, RAN, RANBP1, RAP1B, RAP1GDS1, RAP2B, RAP2C, RCC1, RCC2, RPA1, RPL10, RPL13A, RPL14, RPL15, RPL18,
RPL18A, RPL19, RPL21, RPL23, RPL23A, RPL26, RPL27A, RPL28, RPL3, RPL31, RPL32, RPL36, RPL4, RPL5, RPL6, RPL7, RPL8, RPLP0, RPN1, RPS10, RPS11, RPS14, RPS16, RPS19, RPS2,
RPS23, RPS24, RPS25, RPS26, RPS7, RPS8, RTCB, RUVBL1, RUVBL2, S100A7, S100A8, SAR1B, SARS1, SART3, SCAP, SCPEP1, SCRIB, SEC22B, SEC23A, SEC31A, SEC61B, SEPTIN7, SEPTIN9, SF3B1, SF3B3,
SFPQ, SH2D4A, SHMT2, SIN3A, SIRT7, SLC2A1, SLC3A2, SLIRP, SMARCA4, SMCHD1, SND1, SNRNP70, SNRPA1, SNRPD3, SNU13, SPTAN1, SPTBN1, SRI, SRM, SRP14, SRSF9, SSBP1, SSRP1, STAT5B, STIP1,
STK24, STOM, STON2, STRN4, SYNCRIP, SYNE1, TAGLN2, TARS1, TBC1D15, TBCB, TFAM, TFRC, TIA1, TIMM44, TKT, TLN1, TMED10, TMPO, TMX1, TNPO2, TOP1, TOP2A, TPI1, TPM1, TPR,
TRAP1, TRIM25, TRIM28, TTLL12, TUBA1A, TUBA1B, TUBA1C, TUBA3C, TUBB, TUBB1, TUBB2A, TUBB3, TUBB4B, TUBB6, TUFM, TWF2, TXN, TYMS, U2AF2, UBA5, UBC, UBE2L3, UBE2NL, UBL5, UBR4,
UGDH, UTP18, VAMP8, VAPA, VARS1, VASP, VCAM1, VCL, VCP, VDAC1, VPS35, VPS45, WARS1, WDR1, WDR36, WDTC1, XPO1, XPO5, XRCC5, XRCC6, YARS1, YBX1, YBX3, YES1, YTHDF2,
YWHAB, YWHAE, YWHAG, YWHAZ, ZNFX1, ZYX

Set: ASNS
asparagine synthetase (glutamine-hydrolyzing). The protein encoded by this gene is involved in the synthesis of asparagine. This gene complements a mutation in the temperature-sensitive hamster mutant ts11, which blocks progression through the G1 phase of the cell cycle at nonpermissive temperature. Alternatively spliced transcript variants have been described for this gene. [provided by RefSeq, May 2010] (NCBI Entrez Gene Database, 440)
Link: http://www.ncbi.nlm.nih.gov/gene/440
